Disease: autosomal dominant distal hereditary motor neuronopathy
Species: Xenopus tropicalis
Database: Alliance of Genome Resources disease annotations
Description: A spinal muscular atrophy that is characterized by progressive distal motor weakness and muscular atrophy of the peripheral nervous system without sensory impairment, that is caused by anterior horn cell degeneration, and that has material basis in autosomal dominant inheritance.
Identifier: DOID:0111198
Synonyms: autosomal dominant dHMN; autosomal dominant distal hereditary motor neuropathy; autosomal dominant distal spinal muscular atrophy
Parent terms: is a autosomal dominant disease; is a spinal muscular atrophy
Child terms with annotated genes: autosomal dominant distal hereditary motor neuronopathy 15 (1); autosomal dominant distal hereditary motor neuronopathy 10 (1); autosomal dominant distal hereditary motor neuronopathy 11 (1); autosomal dominant distal hereditary motor neuronopathy 13 (1); autosomal dominant distal hereditary motor neuronopathy 7 (1); autosomal dominant distal hereditary motor neuronopathy 14 (1); autosomal dominant distal hereditary motor neuronopathy 5 (1); autosomal dominant distal hereditary motor neuronopathy 12 (1); autosomal dominant distal hereditary motor neuronopathy 2 (7); autosomal dominant distal hereditary motor neuronopathy 3 (1); autosomal dominant distal hereditary motor neuronopathy 4 (1); autosomal dominant distal hereditary motor neuronopathy 6 (1); autosomal dominant distal hereditary motor neuronopathy 9 (1); autosomal dominant distal hereditary motor neuronopathy 8 (5)
Evidence codes: IEA electronic annotation

Associated genes (1):
- nars1 (asparaginyl-tRNA synthetase 1): implicated via orthology, IEA based on DED81 (Sce)

Further genes annotated to more specific terms (24):
- cryaa (crystallin alpha A)
- trpv4 (transient receptor potential cation channel, subfamily V, member 4)
- cryab (crystallin alpha B)
- trpv4l.3 (transient receptor potential cation channel, subfamily V, member 4 like, gene 3)
- gars1 (glycyl-tRNA synthetase 1)
- hspb1 (heat shock protein family B (small) member 1)
- hsp30d (heat shock protein 30d)
- slc5a7 (solute carrier family 5 (sodium/choline cotransporter), member 7)
- bag3 (BAG cochaperone 3)
- trpv4l (transient receptor potential cation channel, subfamily V, member 4 like, gene 1)
- trpv4l.2 (transient receptor potential cation channel, subfamily V, member 4 like, gene 2)
- hsp30e (heat shock protein 30E)
- reep1 (receptor accessory protein 1)
- dctn1 (dynactin subunit 1)
- fbxo38 (F-box protein 38)
- hspb3 (heat shock protein family B (small) member 3)
- hspb8 (heat shock protein family B (small) member 8)
- wars1 (tryptophanyl-tRNA synthetase 1)
- hspb2 (heat shock protein family B (small) member 2)
- sptan1 (spectrin, alpha, non-erythrocytic 1)
- bscl2 (Berardinelli-Seip congenital lipodystrophy 2 (seipin))
- LOC100489058 (heat shock protein 30C)
- emilin1 (elastin microfibril interfacer 1)
- LOC100494817 (transient receptor potential cation channel subfamily V member 4)
